Gene set: Thalidomide
Species: Homo sapiens
Database: Harmonizome dataset CTD Gene-Chemical Interactions
Link: http://ctdbase.org/detail.go?type=chem&acc=D013792
Set type: chemical
Association: gene-chemical associations by manual literature curation
Measurement: association by literature curation

Genes (93):
- ABCA1 (ATP binding cassette subfamily A member 1)
- ABCB1 (ATP binding cassette subfamily B member 1)
- ACP5 (acid phosphatase 5, tartrate resistant)
- ACTA2 (actin alpha 2, smooth muscle)
- AKT1 (AKT serine/threonine kinase 1)
- ANXA2 (annexin A2)
- BCL2 (BCL2 apoptosis regulator)
- BCL2L1 (BCL2 like 1)
- BDKRB1 (bradykinin receptor B1)
- BECN1 (beclin 1)
- C3 (complement C3)
- CASP3 (caspase 3)
- CASP8 (caspase 8)
- CASP9 (caspase 9)
- CAT (catalase)
- CFLAR (CASP8 and FADD like apoptosis regulator)
- CHUK (component of inhibitor of nuclear factor kappa B kinase complex)
- CRP (C-reactive protein)
- CSF2 (colony stimulating factor 2)
- CSF3 (colony stimulating factor 3)
- CXCL8 (C-X-C motif chemokine ligand 8)
- CXCR1 (C-X-C motif chemokine receptor 1)
- CXCR2 (C-X-C motif chemokine receptor 2)
- CYCS (cytochrome c, somatic)
- CYP2C19 (cytochrome P450 family 2 subfamily C member 19)
- CYP3A4 (cytochrome P450 family 3 subfamily A member 4)
- CYP3A5 (cytochrome P450 family 3 subfamily A member 5)
- CYP3A7 (cytochrome P450 family 3 subfamily A member 7)
- DES (desmin)
- EIF4E (eukaryotic translation initiation factor 4E)
- ELANE (elastase, neutrophil expressed)
- F2R (coagulation factor II thrombin receptor)
- FAS (Fas cell surface death receptor)
- FASLG (Fas ligand)
- FGF2 (fibroblast growth factor 2)
- GATA3 (GATA binding protein 3)
- GPX1 (glutathione peroxidase 1)
- HGF (hepatocyte growth factor)
- ICAM1 (intercellular adhesion molecule 1)
- IFNG (interferon gamma)
- IL10 (interleukin 10)
- IL12A (interleukin 12A)
- IL12B (interleukin 12B)
- IL1B (interleukin 1 beta)
- IL2 (interleukin 2)
- IL4 (interleukin 4)
- IL6 (interleukin 6)
- KLK3 (kallikrein related peptidase 3)
- LTF (lactotransferrin)
- MAP1LC3B (microtubule associated protein 1 light chain 3 beta)
- MAPK1 (mitogen-activated protein kinase 1)
- MAPK14 (mitogen-activated protein kinase 14)
- MAPK3 (mitogen-activated protein kinase 3)
- MCL1 (MCL1 apoptosis regulator, BCL2 family member)
- MMP2 (matrix metallopeptidase 2)
- MMP9 (matrix metallopeptidase 9)
- MPO (myeloperoxidase)
- MYB (MYB proto-oncogene, transcription factor)
- NFKB1 (nuclear factor kappa B subunit 1)
- NFKBIA (NFKB inhibitor alpha)
- NPPB (natriuretic peptide B)
- OCLN (occludin)
- PARP1 (poly(ADP-ribose) polymerase 1)
- PECAM1 (platelet and endothelial cell adhesion molecule 1)
- PIM1 (Pim-1 proto-oncogene, serine/threonine kinase)
- PLAU (plasminogen activator, urokinase)
- PLAUR (plasminogen activator, urokinase receptor)
- PPARD (peroxisome proliferator activated receptor delta)
- PTEN (phosphatase and tensin homolog)
- PTGS2 (prostaglandin-endoperoxide synthase 2)
- RELA (RELA proto-oncogene, NF-kB subunit)
- SELL (selectin L)
- SERPINB2 (serpin family B member 2)
- SLC12A6 (solute carrier family 12 member 6)
- SLC22A2 (solute carrier family 22 member 2)
- SMPD2 (sphingomyelin phosphodiesterase 2)
- SOD1 (superoxide dismutase 1)
- SOX17 (SRY-box transcription factor 17)
- SP1 (Sp1 transcription factor)
- STAT3 (signal transducer and activator of transcription 3)
- TGFB1 (transforming growth factor beta 1)
- TGFBR1 (transforming growth factor beta receptor 1)
- TIMP1 (TIMP metallopeptidase inhibitor 1)
- TJP1 (tight junction protein 1)
- TNF (tumor necrosis factor)
- TNFRSF10A (TNF receptor superfamily member 10a)
- TNFRSF10B (TNF receptor superfamily member 10b)
- TNFRSF1A (TNF receptor superfamily member 1A)
- TNFSF10 (TNF superfamily member 10)
- TNFSF11 (TNF superfamily member 11)
- VCAM1 (vascular cell adhesion molecule 1)
- VEGFA (vascular endothelial growth factor A)
- XIAP (X-linked inhibitor of apoptosis)
